GO term: cell body
Species: Xenopus laevis
Database: Gene Ontology annotations
Description: The portion of a cell bearing surface projections such as axons, dendrites, cilia, or flagella that includes the nucleus, but excludes all cell projections.
Identifier: GO:0044297
Synonyms: cell soma
Parent terms: is a cellular anatomical structure
Child terms with annotated genes: neuronal cell body (60)
Aspect: cellular component
Evidence codes: ISS sequence or structural similarity

Genes annotated directly (4):
- acta2.S (actin alpha 2, smooth muscle S homeolog): located in, ISS (part of mesenchymal stem cell)
- acta1.L (actin, alpha 1, skeletal muscle L homeolog): located in, ISS (part of mesenchymal stem cell)
- actc1.L (actin, alpha, cardiac muscle 1 L homeolog): located in, ISS (part of mesenchymal stem cell)
- MGC75582.L (MGC75582, possible similarity to act2 L homeolog): located in, ISS (part of mesenchymal stem cell)

Further genes annotated to more specific terms (60):
- adam11.L (ADAM metallopeptidase domain 11 L homeolog)
- amigo1.S (adhesion molecule with Ig-like domain 1 S homeolog)
- atoh1.L (atonal bHLH transcription factor 1 L homeolog)
- atoh1.S (atonal bHLH transcription factor 1 S homeolog)
- atoh7.L (atonal bHLH transcription factor 7 L homeolog)
- atoh7.S (atonal bHLH transcription factor 7 S homeolog)
- atp13a2.L (ATPase cation transporting 13A2 L homeolog)
- azin2.S (antizyme inhibitor 2 S homeolog)
- cacna1c.S (calcium channel, voltage-dependent, L type, alpha 1C subunit S homeolog)
- cdk5.L (cyclin-dependent kinase 5 L homeolog)
- cdk5r1.L (cyclin-dependent kinase 5, regulatory subunit 1 (p35) L homeolog)
- cdk5r1.S (cyclin-dependent kinase 5, regulatory subunit 1 (p35) S homeolog)
- cplx1.L (complexin 1 L homeolog)
- cplx1.S (complexin 1 S homeolog)
- cplx2.L (complexin 2 L homeolog)
- cplx2.S (complexin 2 S homeolog)
- crmp1.L (collapsin response mediator protein 1 L homeolog)
- crmp1.S (collapsin response mediator protein 1 S homeolog)
- dbnl.L (drebrin like L homeolog)
- dbnl.S (drebrin like S homeolog)
- dhx36.L (DEAH-box helicase 36 L homeolog)
- dhx36.S (DEAH-box helicase 36 S homeolog)
- elavl4.L (ELAV like neuron-specific RNA binding protein 4 L homeolog)
- elovl5.S (ELOVL fatty acid elongase 5 S homeolog)
- fchsd1.S (FCH and double SH3 domains 1 S homeolog)
- fmr1.L (fragile X messenger ribonucleoprotein 1 L homeolog)
- fmr1.S (fragile X messenger ribonucleoprotein 1 S homeolog)
- fxr1.L (FMR1 autosomal homolog 1 L homeolog)
- hdac6.L (histone deacetylase 6 L homeolog)
- kcnb1.S (potassium channel, voltage gated Shab related subfamily B, member 1 S homeolog)
- kcnb2.S (potassium channel, voltage gated Shab related subfamily B, member 2 S homeolog)
- kcnk1.L (potassium channel, two pore domain subfamily K, member 1 L homeolog)
- kcnk1.S (potassium channel, two pore domain subfamily K, member 1 S homeolog)
- kcnk6.L (potassium channel, two pore domain subfamily K, member 6 L homeolog)
- kcnk6.S (potassium channel, two pore domain subfamily K, member 6 S homeolog)
- kcnk7.L (potassium channel, two pore domain subfamily K, member 7 L homeolog)
- klhl24.L (kelch like family member 24 L homeolog)
- myo1d.L (myosin ID L homeolog)
- myo1d.S (myosin ID S homeolog)
- ncdn.S (neurochondrin S homeolog)
- neurl1.L (neuralized E3 ubiquitin protein ligase 1 L homeolog)
- neurl1.S (neuralized E3 ubiquitin protein ligase 1 S homeolog)
- oprm1.L (opioid receptor, mu 1 L homeolog)
- oprm1.S (opioid receptor, mu 1 S homeolog)
- pi4k2a.L (phosphatidylinositol 4-kinase type 2 alpha L homeolog)
- prph.L (peripherin L homeolog)
- ptprd.L (protein tyrosine phosphatase receptor type D L homeolog)
- ptprd.S (protein tyrosine phosphatase receptor type D S homeolog)
- ptprs.S (protein tyrosine phosphatase receptor type S S homeolog)
- rgs8.S (regulator of G-protein signaling 8 S homeolog)
- scn1b.L (sodium channel, voltage gated, type I beta subunit L homeolog)
- scn1b.S (sodium channel, voltage gated, type I beta subunit S homeolog)
- sez6l.S (seizure related 6 homolog-like S homeolog)
- sez6l2.L (seizure related 6 homolog like 2 L homeolog)
- sez6l2.S (seizure related 6 homolog like 2 S homeolog)
- smn1.L (survival of motor neuron 1 L homeolog)
- smn1.S (survival of motor neuron 1 S homeolog)
- stmn2.L (stathmin 2 L homeolog)
- stmn2.S (stathmin 2 S homeolog)
- ubxn2a.L (UBX domain protein 2A L homeolog)
